CLK4 IDG kinase ARCHS4 coexpression
Homo sapiens, Enrichr library ARCHS4 IDG Coexp

Set type: genes whose expression correlates most with the named gene across public RNA-seq samples
Resource: http://amp.pharm.mssm.edu/archs4

Genes (299):
ABCA9, ABCC13, ABHD18, AC008072.1, AC008565.1, AC021876.4, AC093850.1, ACTG1P9, ADAMTS16, ADGRD2, AFG3L1P, AGBL4, AKR1B15, AL023806.1, AL365202.1, ALG11, ANAPC10, ANKRD12, ANKRD20A19P, ANKRD36BP2, ANKRD44, AP000436.4, AP002962.1, AP006285.1, AP006285.2,
APC, ARL13A, ARRDC3, ASB18, ASB3, ASB4, ASPA, ASTN2, BAZ2B, BBS2, BRWD1, C21orf91, C4orf36, CA5A, CACYBPP1, CAMK4, CCDC125, CCDC144A, CEP112, CEP85L, CFAP69, CFAP97D1, CFLAR, CHD2, CHD9,
CLK1, CLN5, CPEB4, CPLANE1, CREB5, CREBRF, CRLF3, CRTAM, CTC-260E6.12, CTC-281F24.3, CTD-2370N5.3, CYB5R4, CYLD, CYSLTR1, CYTIP, DCP1A, DDI2, DDX5, DOCK11, DPH6, EFCAB12, EFCAB3, EFCAB5, EFCAB6, EIF4ENIF1,
EPC1, ERICH6, EVI2B, F2RL3, FAM153CP, FAM228B, FBXL20, FBXL5, FBXO24, FEM1C, FGFR1OP2, FOXL2NB, FRK, GAPDHP23, GLIPR1L2, GPR137C, GPR155, GPRASP2, GTF2IRD2, GUSBP1, GUSBP5, HCAR1, HELB, HERC4, HMGN1P24,
HNRNPA1P11, HNRNPA1P58, HRH2, HTN1, HTN3, HYCC2, IAH1, IKZF3, IL17F, INTS6, IPO7P1, IZUMO2, KCNE4, KCNG4, KCNMB3, KCTD18, KIF27, KIF6, KIR2DS2, KLHL10, KMT2E, LDHAL6CP, LHFPL5, LINC00680, LRIG2,
LUC7L3, MAS1, MAT2B, MDM4, MEFV, MEIKIN, METTL21EP, MFSD8, MINDY2, MORC3, MORN3, MTATP6P2, MTM1, N4BP2L2, NBPF12, NBPF13P, NCK1, NDUFAF4P1, NLRC3, NLRP12, NME9, NOL9, NPAP1, NUP42, ODF2L,
OLA1P3, OR7D2, P2RY10, PAFAH2, PAPOLG, PARP15, PBOV1, PCDHB1, PDE4DIPP1, PGBD2, PHIP, PIK3C3, PKD1L2, PNISR, POLN, POLR1HASP, POU5F2, PPIP5K2, PRSS27, PTPRC, RAB8B, RAD52, RBL1, RBM23, RBM39,
REV3L, RGPD5, RICTOR, RIMKLB, RND3, RNF170, RORA, RP1-217P22.2, RP1-317E23.6, RP1-76C18.1, RP11-153M7.3, RP11-15G8.1, RP11-307A17.2, RP11-420K10.1, RP11-437B10.1, RP11-44F14.1, RP11-453N18.1, RP11-455G16.1, RP11-458D21.5, RP11-465B22.3, RP11-484L7.2, RP11-537I16.2, RP11-548K23.11, RP11-568K15.1, RP11-63P12.2,
RP11-646I6.3, RP11-64D22.1, RP11-687F6.4, RP11-749H20.3, RP11-848P1.9, RP2, RPL21P116, RRN3P1, RRN3P2, RSPRY1, RSRC2, RUFY2, S100A11P2, SCAF11, SCGB2B2, SCML4, SDHDP2, SENP7, SEPTIN14, SHISA9, SIDT1, SLAMF6, SLC12A6, SLFN12L, SLIRP-OT1,
SPATA6L, SPEF2, SPMIP4, SPOP, SPTLC3, STAMBPL1, STIM2, STK17B, STK4, SUZ12P1, TBCAP3, TCAF2, TERB2, TET2, TEX35, THAP6, TIGD1, TIGIT, TMEM154, TMEM182, TMEM213, TOX, TPH2, TPTE2P2, TRAF5,
TRBV5-5, TRIM22, TRIM64B, TRIM73, TTC5, TUBE1, USP15, UTS2B, VMAC, VPS13B, VPS13C, WHAMMP3, XCL1, XCL2, ZC3H12D, ZC3H6, ZDHHC15, ZDHHC17, ZFC3H1, ZFP3, ZNF101, ZNF207, ZNF230, ZNF254, ZNF280D,
ZNF292, ZNF333, ZNF33B, ZNF37BP, ZNF394, ZNF419, ZNF430, ZNF440, ZNF470, ZNF471, ZNF506, ZNF519, ZNF529, ZNF548, ZNF562, ZNF567, ZNF610, ZNF669, ZNF681, ZNF713, ZNF782, ZNF783, ZNF839, ZNF969P
